microRNA set: ABCG5
Species: Homo sapiens
Database: miEAA, NPInter mature

microRNAs (10):
hsa-miR-1287-5p hsa-miR-1289 hsa-miR-3198 hsa-miR-382-3p hsa-miR-4294 hsa-miR-4309 hsa-miR-497-3p hsa-miR-548u hsa-miR-664a-3p hsa-miR-924
